ESLICARBAZEPINE ACETATE
Homo sapiens, DGIdb

Targets (11):
- AADAC (arylacetamide deacetylase): PharmGKB
- SCN3A (sodium voltage-gated channel alpha subunit 3): blocker; ChEMBL
- SCN9A (sodium voltage-gated channel alpha subunit 9): blocker; ChEMBL
- SCN10A (sodium voltage-gated channel alpha subunit 10): blocker; ChEMBL
- SCN2A (sodium voltage-gated channel alpha subunit 2): blocker; ChEMBL
- SCN7A (sodium voltage-gated channel alpha subunit 7): blocker; ChEMBL
- SCN8A (sodium voltage-gated channel alpha subunit 8): blocker; ChEMBL
- SCN5A (sodium voltage-gated channel alpha subunit 5): blocker; ChEMBL
- SCN1A (sodium voltage-gated channel alpha subunit 1): blocker; ChEMBL
- SCN4A (sodium voltage-gated channel alpha subunit 4): blocker; ChEMBL
- SCN11A (sodium voltage-gated channel alpha subunit 11): blocker; ChEMBL
